Organism: Homo sapiens
Source: Enrichr library DepMap CRISPR GeneDependency CellLines 2023
Set type: genes whose CRISPR knockout reduces the fitness of a cancer cell line
Resource: https://depmap.org/

Genes (330):
HEMK2, DPH2, EDF1, JAG1, PPP6C, PHF12, ADAT3, RAB7A, UFC1, GOLGA8N, QRSL1, UGCG, PNKP, ENO1, LSM14A, TRMT61A, HEATR3, DOLPP1, LENG8, ARHGEF7, C9orf78, TMEM167A, RAB10, NUP58, PITRM1,
B3GNT2, FCHO2, EXOC8, DPM2, RBSN, ALG10B, DNLZ, SHLD2, RPRD1B, CIP2A, KLF5, CTC1, UBE2H, LSM12, TBL1XR1, WDR73, INTS15, SNAI2, KRABD5, DPH6, ATMIN, KLF16, BAP1, METTL1, DICER1,
ANKRD52, TSR3, TEAD1, METTL15, ALG8, COASY, UBA5, H3-4, NSMCE1, CCDC93, RSPH9, PSTK, VPS52, SAMD4B, ZNF273, RELA, RNF123, ANKRD49, BET1, ALG6, CHKA, YEATS2, MSL1, WAPL, ERBB3,
VMA21, UNC50, NSUN5, NDE1, CNN2, KIF22, MIX23, CUL2, KDM8, PMVK, C18ORF21, NCDN, CHD8, DUXA, SCYL1, PTK2, ZNRD2, ZFX, KRTAP5-1, BTAF1, VPS16, MARCHF5, DNAJB13, RBM18, TADA2A,
TEN1, SEPTIN5, RMI2, SEPTIN2, CAPRIN1, DCP2, FAAH, HAPLN4, STX4, TEDC1, RRAGC, ATXN10, UFL1, EMC4, TIMM8A, CTNNA1, GRK2, PTP4A1, BRCA2, COG7, STAG2, EMC1, LIAS, OR4D9, ICE2,
FBXO11, EAF1, CMIP, INS, LUC7L2, LCE3C, LGALS9, TMEM127, CWC25, MED19, ARID2, PGM3, PIK3CA, RRAGA, ORC3, UMPS, PIGL, GPI, TRNAU1AP, ATP5MG, KRTAP5-3, CKAP2L, PARS2, SPTSSA, FAM168A,
STAMBP, POC1A, VPS36, DPY30, WAC, TEAD3, H3C11, VPS4A, MAEA, ORC2, PIAS1, RAD51B, PC, TUBD1, DNAJC21, TUBB4B, TPRKB, AIFM1, USP18, MED24, UGP2, BRMS1, CASC3, MRE11, PSMG1,
ARHGAP11A, OST4, RNF168, OR4C46, XRCC2, TUBE1, CAMLG, ZNF236, BRCA1, NRDC, PALB2, BRD2, ODR4, NSMCE2, SOX9, IDH3A, INTS14, PI4KB, SSBP3, NCKAP1, RBM10, NR2C2AP, RFK, KRTAP9-6, ERBB2,
PTMS, EEFSEC, ARPC2, VPS29, SLC35A2, TMEM165, TNPO1, RNH1, GDF1, CTDNEP1, IMPDH2, VTI1B, VPS45, SNRPA, EFR3A, TLN1, INTS13, TEDC2, IER3IP1, RPIA, PRPF39, YPEL1, HSPA14, BRAT1, BCAN,
DOLK, PXN, AGAP9, FAM25A, UBE2V1, CNOT11, C1QTNF4, LAMTOR4, ITGB1, TIPARP, SLC35B2, ARMC5, ZFP36L2, PIGH, BRI3, RAB6A, DDX19A, IST1, TAFAZZIN, PCNX3, OR7G3, KHSRP, ZBTB7B, HEXIM1, HUS1,
POLR1G, GOLGA8R, DPM3, YAP1, TFAP4, KATNB1, IRF2BP2, FOSL1, PPP6R3, DPM1, TSC22D2, SETDB1, RPP25L, PMM2, DCPS, DPH5, VCL, RBM12, SAMD4A, SPNS1, PAK2, SEPHS2, ATP5MC2, EHMT2, SETD1B,
NASP, GOLGA6L6, SMURF2, ALX3, MMGT1, CIRSR, GGNBP2, PRUNE1, KNTC1, CXXC1, TSEN34, VEZT, EGFR, CAD, UFM1, NKAPD1, H2AC7, KLF10, AMY2A, PPIH, MED7, STN1, STEEP1, UTP14A, STRIP1,
LCMT1, NACA2, MARK2, DPH1, PDCL3, PRCC, GJA3, RBBP7, MPHOSPH8, GRHL2, ADAT2, WDR26, DNAJB6, CDK6, EIF5AL1, RANBP1, GET1, PARP1, RTTN, PKN2, SEPSECS, EPOP, TRIM28, INTS10, COMMD3,
C1D, HNRNPA1, SAP130, TP63, GTF3C6

Gene set: UPCI-SCC-111
